uridylyltransferase activity
Canis lupus familiaris, Gene Ontology annotations

Catalysis of the transfer of an uridylyl group to an acceptor.

Identifier: GO:0070569
Synonyms: uridyl transferase activity; uridyltransferase activity
Parent terms: is a nucleotidyltransferase activity
Child terms with annotated genes: UDP-N-acetylglucosamine diphosphorylase activity (3); UDP-glucose:hexose-1-phosphate uridylyltransferase activity (1); RNA uridylyltransferase activity (3); UTP-monosaccharide-1-phosphate uridylyltransferase activity (1); UDP-N-acetylgalactosamine diphosphorylase activity (1)
Aspect: molecular function
Evidence codes: IEA electronic annotation

Genes annotated directly: enables, IEA (4):
UGP2, LOC606974, LOC607011, UAP1

Further genes annotated to more specific terms (4):
- GALT (galactose-1-phosphate uridylyltransferase)
- TUT1 (terminal uridylyl transferase 1, U6 snRNA-specific)
- TUT4 (terminal uridylyl transferase 4)
- TUT7 (terminal uridylyl transferase 7)
